NuA4 histone acetyltransferase complex
Macaca mulatta, Gene Ontology annotations

A complex having histone acetylase activity on chromatin, as well as ATPase, DNA helicase and structural DNA binding activities. The complex is thought to be involved in double-strand DNA break repair. Subunits of the human complex include HTATIP/TIP60, TRRAP, RUVBL1, BUVBL2, beta-actin and BAF53/ACTL6A. In yeast, the complex has 13 subunits, including the catalytic subunit Esa1 (homologous to human Tip60).

Identifier: GO:0035267
Synonyms: TIP60 histone acetylase complex; TIP60 histone acetyltransferase complex
Parent terms: is a H4/H2A histone acetyltransferase complex
Aspect: cellular component
Evidence codes: IBA biological aspect of ancestor; IEA electronic annotation

Genes annotated directly: part of, IBA (10):
- LOC705671 (actin, cytoplasmic 1)
- ACTE1 (actin epsilon 1)
- TRRAP (transformation/transcription domain associated protein)
- YEATS2 (YEATS domain containing 2)
- ACTL8 (actin like 8)
- ACTL6B (actin like 6B)
- ACTG1 (actin gamma 1)
- KAT8 (lysine acetyltransferase 8)
- ACTBL2 (actin beta like 2)
- LOC700393 (POTE ankyrin domain family member G)

Genes annotated directly: part of, IEA; IBA (9):
- EP400 (E1A binding protein p400)
- ACTB (actin beta)
- EPC1 (enhancer of polycomb homolog 1)
- DMAP1 (DNA methyltransferase 1 associated protein 1)
- ING3 (inhibitor of growth family member 3)
- MEAF6 (MYST/Esa1 associated factor 6)
- EPC2 (enhancer of polycomb homolog 2)
- MORF4L1 (mortality factor 4 like 1)
- MRGBP (MRG domain binding protein)

Genes annotated directly: part of, IEA (5):
- MBTD1 (mbt domain containing 1)
- RUVBL1 (RuvB like AAA ATPase 1)
- RUVBL2 (RuvB like AAA ATPase 2)
- VPS72 (vacuolar protein sorting 72 homolog)
- YEATS4 (YEATS domain containing 4)

Genes annotated directly: part of, IBA; IEA (4):
- ACTL6A (actin like 6A)
- BRD8 (bromodomain containing 8)
- KAT5 (lysine acetyltransferase 5)
- MORF4L2 (mortality factor 4 like 2)
